Organism: Bos taurus
Source: Gene Ontology annotations
Aspect: molecular function
Evidence codes: IEA electronic annotation; ISS sequence or structural similarity

Genes annotated directly (4):
- HDAC3 (histone deacetylase 3): enables, IEA
- HDAC2 (histone deacetylase 2): enables, IEA
- HDAC8 (histone deacetylase 8): enables, IEA; ISS
- HDAC1 (histone deacetylase 1): enables, ISS; IEA

Further genes annotated to more specific terms (1):
SIRT1

GO term: protein decrotonylase activity
Catalysis of the reaction: H2O + N6-(2E)-butenoyl-L-lysyl-[protein] = (2E)-2-butenoate + L-lysyl-[protein].
Identifier: GO:0160008
Parent terms: is a hydrolase activity, acting on carbon-nitrogen (but not peptide) bonds, in linear amides
Child terms with annotated genes: histone decrotonylase activity (5)
